# Alcohol abuse

Organism: Homo sapiens
Source: Enrichr library DisGeNET
Set type: genes associated with a disease
Resource: https://www.disgenet.org

Genes (106):
TACR1 MMP9 COMT ALDH2 CCHCR1 PENK IFNL3 CYP4F3 LDLR FKBP5 F2 GABRA2 ADH4 CD14 ALDH1A1 GATA4 CCK CNR2 APOE MCM5 RPL18A LEP RCBTB1 GALR3 TLR2
SERPINA13P OR2AG1 GHSR MMP2 CRHR1 DRD3 NPY2R ERCC1 PDE4B TLR4 AVP SOSTDC1 MPDZ SIRT1 CYP2E1 CRH GPHN MAOA ADH5 EGFR GABBR1 CHRNA3 HFE SNCA DDX53
HTR1A FN1 CYP3A4 CCKAR GABRA1 IGF1 SPI1 TNF HAMP KCNJ6 SHBG TAS2R16 CCND1 PDYN DRD2 GABRG2 ANKK1 ADH1B AKT3 ADH1C BDNF CNR1 CDK20 FAAH SMAD2
NPY HTR2A OPRL1 GAL BMAL2 NPY5R DRD4 GGT1 NCAN IL17A AKR1A1 FSHB SELENBP1 SLC6A4 TBX19 TACR3 OPRM1 NR3C1 HDAC2 POMC CTRC CD81 SLC6A3 TF TKT
ABO LHB FYN CHRNA5 TAS2R38 TPH2
